# blmp-1 (B lymphocyte-induced maturation protein 1 homolog) (part 1 of 2)

Organism: Caenorhabditis elegans
Source: GTRD 18.06
Method: at least one ChIP-seq meta-cluster of the factor in the promoter, -1000 to +100 bp from the transcription start site

Bound genes (5924):
21ur-100, 21ur-1003, 21ur-10044, 21ur-10058, 21ur-10079, 21ur-10122, 21ur-10208, 21ur-10250, 21ur-10291, 21ur-10325, 21ur-10338, 21ur-10348, 21ur-10354, 21ur-10386, 21ur-10400, 21ur-1041, 21ur-10433, 21ur-10467, 21ur-10481, 21ur-10547, 21ur-1055, 21ur-10571, 21ur-10581, 21ur-10612, 21ur-10648,
21ur-10699, 21ur-10712, 21ur-10734, 21ur-10806, 21ur-10848, 21ur-10871, 21ur-10890, 21ur-10927, 21ur-10931, 21ur-10944, 21ur-10948, 21ur-10999, 21ur-11025, 21ur-11069, 21ur-11110, 21ur-1113, 21ur-11152, 21ur-11226, 21ur-11228, 21ur-11235, 21ur-11266, 21ur-11277, 21ur-11326, 21ur-11344, 21ur-11363,
21ur-1138, 21ur-11384, 21ur-11391, 21ur-11430, 21ur-11432, 21ur-11442, 21ur-11466, 21ur-11497, 21ur-11529, 21ur-11559, 21ur-11589, 21ur-11593, 21ur-11598, 21ur-11616, 21ur-11631, 21ur-11658, 21ur-11680, 21ur-11699, 21ur-11732, 21ur-11769, 21ur-11836, 21ur-11937, 21ur-11979, 21ur-12013, 21ur-12032,
21ur-12038, 21ur-12039, 21ur-12086, 21ur-12103, 21ur-12119, 21ur-12120, 21ur-12141, 21ur-12161, 21ur-12200, 21ur-12224, 21ur-12279, 21ur-12286, 21ur-12293, 21ur-12307, 21ur-12311, 21ur-12348, 21ur-12371, 21ur-12379, 21ur-12380, 21ur-12467, 21ur-12468, 21ur-1247, 21ur-12496, 21ur-12499, 21ur-12501,
21ur-1258, 21ur-12581, 21ur-12597, 21ur-12598, 21ur-1261, 21ur-12659, 21ur-12666, 21ur-12668, 21ur-1270, 21ur-12701, 21ur-12719, 21ur-12729, 21ur-12740, 21ur-12748, 21ur-12756, 21ur-12773, 21ur-12798, 21ur-12802, 21ur-12807, 21ur-12937, 21ur-12945, 21ur-12980, 21ur-12990, 21ur-13, 21ur-13011,
21ur-13014, 21ur-13044, 21ur-13081, 21ur-13120, 21ur-13153, 21ur-13200, 21ur-13201, 21ur-13202, 21ur-13227, 21ur-13256, 21ur-1328, 21ur-13284, 21ur-13285, 21ur-13301, 21ur-13302, 21ur-13318, 21ur-13331, 21ur-13356, 21ur-13358, 21ur-13371, 21ur-13385, 21ur-13397, 21ur-13424, 21ur-13444, 21ur-13485,
21ur-13525, 21ur-13533, 21ur-13577, 21ur-1359, 21ur-13612, 21ur-13616, 21ur-13698, 21ur-13707, 21ur-13723, 21ur-13737, 21ur-13738, 21ur-13751, 21ur-13770, 21ur-13808, 21ur-13817, 21ur-13854, 21ur-13866, 21ur-1387, 21ur-13894, 21ur-13929, 21ur-13979, 21ur-13981, 21ur-140, 21ur-14023, 21ur-14027,
21ur-14085, 21ur-14097, 21ur-14120, 21ur-14129, 21ur-1414, 21ur-14191, 21ur-14207, 21ur-14253, 21ur-14279, 21ur-14295, 21ur-14307, 21ur-14312, 21ur-14321, 21ur-14375, 21ur-14377, 21ur-14391, 21ur-14411, 21ur-14436, 21ur-14449, 21ur-14482, 21ur-14492, 21ur-14537, 21ur-14546, 21ur-14557, 21ur-14570,
21ur-14590, 21ur-14618, 21ur-14644, 21ur-14645, 21ur-14678, 21ur-14718, 21ur-14757, 21ur-14765, 21ur-14782, 21ur-14788, 21ur-14797, 21ur-14817, 21ur-14843, 21ur-14854, 21ur-14870, 21ur-14903, 21ur-14923, 21ur-14926, 21ur-14930, 21ur-14944, 21ur-14948, 21ur-14981, 21ur-14987, 21ur-15, 21ur-15000,
21ur-15008, 21ur-15024, 21ur-15062, 21ur-15068, 21ur-15070, 21ur-15099, 21ur-15105, 21ur-15121, 21ur-15154, 21ur-15167, 21ur-1521, 21ur-15210, 21ur-15226, 21ur-15257, 21ur-15293, 21ur-15304, 21ur-15306, 21ur-15374, 21ur-15375, 21ur-15377, 21ur-15407, 21ur-15416, 21ur-15419, 21ur-15436, 21ur-15461,
21ur-15466, 21ur-15522, 21ur-15538, 21ur-15544, 21ur-15592, 21ur-15620, 21ur-15647, 21ur-15659, 21ur-15660, 21ur-15670, 21ur-15676, 21ur-1572, 21ur-1580, 21ur-1591, 21ur-1593, 21ur-1645, 21ur-1662, 21ur-1663, 21ur-168, 21ur-1694, 21ur-1717, 21ur-1722, 21ur-1746, 21ur-1763, 21ur-1815,
21ur-1844, 21ur-189, 21ur-1908, 21ur-192, 21ur-2021, 21ur-206, 21ur-2061, 21ur-2063, 21ur-2073, 21ur-2090, 21ur-2138, 21ur-2177, 21ur-2239, 21ur-2296, 21ur-2323, 21ur-2353, 21ur-2361, 21ur-2367, 21ur-2369, 21ur-2397, 21ur-2462, 21ur-2469, 21ur-2470, 21ur-2475, 21ur-2481,
21ur-2485, 21ur-2510, 21ur-2513, 21ur-2566, 21ur-2599, 21ur-2635, 21ur-265, 21ur-2674, 21ur-2762, 21ur-2764, 21ur-2771, 21ur-2785, 21ur-2819, 21ur-2834, 21ur-286, 21ur-2888, 21ur-2893, 21ur-3044, 21ur-3045, 21ur-3047, 21ur-3132, 21ur-3147, 21ur-3150, 21ur-3191, 21ur-3255,
21ur-3288, 21ur-3339, 21ur-3341, 21ur-3351, 21ur-3357, 21ur-3369, 21ur-3450, 21ur-347, 21ur-3470, 21ur-3480, 21ur-3510, 21ur-3533, 21ur-3542, 21ur-3611, 21ur-3625, 21ur-3653, 21ur-3655, 21ur-3689, 21ur-3722, 21ur-3747, 21ur-3758, 21ur-3785, 21ur-3824, 21ur-384, 21ur-3853,
21ur-3865, 21ur-3880, 21ur-3931, 21ur-3959, 21ur-3987, 21ur-3993, 21ur-3995, 21ur-401, 21ur-404, 21ur-4180, 21ur-4186, 21ur-4199, 21ur-4224, 21ur-4225, 21ur-4276, 21ur-434, 21ur-4340, 21ur-436, 21ur-4371, 21ur-4380, 21ur-4395, 21ur-4400, 21ur-4409, 21ur-4440, 21ur-4452,
21ur-447, 21ur-4489, 21ur-4507, 21ur-4521, 21ur-4573, 21ur-4612, 21ur-4641, 21ur-4700, 21ur-4781, 21ur-4792, 21ur-4815, 21ur-4846, 21ur-4887, 21ur-4914, 21ur-4956, 21ur-496, 21ur-4977, 21ur-5007, 21ur-501, 21ur-5024, 21ur-5026, 21ur-5035, 21ur-5036, 21ur-5044, 21ur-506,
21ur-509, 21ur-5146, 21ur-5152, 21ur-5176, 21ur-5183, 21ur-5199, 21ur-5226, 21ur-5237, 21ur-5246, 21ur-5279, 21ur-5356, 21ur-541, 21ur-5608, 21ur-5618, 21ur-5629, 21ur-5664, 21ur-5671, 21ur-568, 21ur-5714, 21ur-5725, 21ur-5726, 21ur-573, 21ur-5791, 21ur-5794, 21ur-5825,
21ur-5852, 21ur-5858, 21ur-5874, 21ur-5920, 21ur-5925, 21ur-5956, 21ur-5970, 21ur-5998, 21ur-6055, 21ur-6072, 21ur-6106, 21ur-6138, 21ur-6160, 21ur-6171, 21ur-6198, 21ur-6356, 21ur-6390, 21ur-6404, 21ur-6459, 21ur-6489, 21ur-6496, 21ur-6509, 21ur-6515, 21ur-6522, 21ur-6581,
21ur-6588, 21ur-6616, 21ur-6659, 21ur-6681, 21ur-6715, 21ur-673, 21ur-6731, 21ur-6736, 21ur-6775, 21ur-6793, 21ur-6843, 21ur-6997, 21ur-703, 21ur-7044, 21ur-7083, 21ur-7094, 21ur-7113, 21ur-7143, 21ur-7162, 21ur-7191, 21ur-7215, 21ur-723, 21ur-7265, 21ur-7304, 21ur-7318,
21ur-7338, 21ur-7402, 21ur-7430, 21ur-7512, 21ur-7536, 21ur-7559, 21ur-7562, 21ur-7586, 21ur-7600, 21ur-7637, 21ur-7639, 21ur-7749, 21ur-778, 21ur-7809, 21ur-7810, 21ur-7860, 21ur-7876, 21ur-7892, 21ur-79, 21ur-7907, 21ur-7920, 21ur-7967, 21ur-7985, 21ur-7991, 21ur-8003,
21ur-8045, 21ur-8058, 21ur-8079, 21ur-8090, 21ur-8108, 21ur-8109, 21ur-8162, 21ur-8175, 21ur-8185, 21ur-8200, 21ur-8209, 21ur-8219, 21ur-8258, 21ur-8267, 21ur-8271, 21ur-8297, 21ur-8313, 21ur-8334, 21ur-8430, 21ur-8457, 21ur-8464, 21ur-8481, 21ur-8543, 21ur-8585, 21ur-8587,
21ur-865, 21ur-8653, 21ur-8709, 21ur-8713, 21ur-8766, 21ur-8796, 21ur-8801, 21ur-881, 21ur-8830, 21ur-8837, 21ur-8851, 21ur-8858, 21ur-8870, 21ur-8889, 21ur-8907, 21ur-8908, 21ur-8914, 21ur-8953, 21ur-8959, 21ur-8973, 21ur-8976, 21ur-9015, 21ur-9021, 21ur-9034, 21ur-9058,
21ur-9063, 21ur-9076, 21ur-9094, 21ur-9114, 21ur-9183, 21ur-9197, 21ur-9245, 21ur-926, 21ur-9273, 21ur-9313, 21ur-9319, 21ur-932, 21ur-9336, 21ur-9365, 21ur-941, 21ur-9411, 21ur-944, 21ur-9475, 21ur-9498, 21ur-9533, 21ur-9560, 21ur-9604, 21ur-9612, 21ur-9628, 21ur-9636,
21ur-9652, 21ur-9694, 21ur-9730, 21ur-9766, 21ur-9775, 21ur-9785, 21ur-981, 21ur-982, 21ur-984, 21ur-9930, 21ur-9975, 21ur-9986, 21ur-9987, 21ur-9999, 2L52.1, aagr-3, aagr-4, aak-2, aakb-2, aakg-1, aakg-5, aars-1, aars-2, aat-3, aat-7,
abce-1, abcf-2, abf-6, abhd-11.2, abhd-12, abhd-3.2, abtm-1, abu-13, AC3.5, acbp-8, acdh-12, acdh-7, acdh-9, ace-2, acin-1, acl-1, acl-2, acl-5, acl-6, acly-2, aco-2, acox-1.1, acox-3, acp-5, acr-7,
acs-1, acs-11, acs-12, acs-13, acs-14, acs-17, acs-19, acs-2, acs-22, acs-3, act-1, act-2, acy-3, adah-1, add-2, adh-1, adh-5, adk-1, adpr-1, adr-1, adss-1, adt-2, adt-3, aex-1, afd-1,
affl-2, agl-1, agmo-1, agt-2, AH10.7, AH10.8, AH10.9, AH9.7, aha-1, ahcy-1, ahsa-1, ain-1, aip-1, aipl-1, air-2, ajm-1, aka-1, akap-1, akap-17A, akir-1, akt-2, aldo-2, alg-1, alg-2, alg-5,
algn-10, algn-11, algn-13, algn-14, algn-5, algn-6, alh-1, alh-10, alh-13, alh-3, alh-4, alh-6, alh-8, alh-9, alkb-7, allo-1, alr-1, ama-1, amph-1, amt-1, amx-3, anc-1, angl-1, ani-1, anr-15,
anr-20, anr-23, anr-25, anr-32, anr-43, ant-1.1, apa-2, apb-1, ape-1, apg-1, apl-1, apm-1, aps-1, aps-3, apt-9, aptf-2, aqp-10, aqp-2, aqp-7, aqp-8, arf-1, arf-5, arf-6, argn-1, ari-1.1,
ari-2, ark-1, arl-3, arp-11, arrd-14, arrd-18, arrd-19, arrd-20, arrd-21, arrd-22, arv-1, arx-2, arx-3, arx-4, arx-6, asb-2, asg-2, ash-2, asic-2, asna-2, asp-1, asp-12, atad-3, atf-2, atf-6,
atf-7, atf-8, atfs-1, atg-16.1, atg-16.2, atg-18, atg-2, atg-9, atgl-1, athp-1, atp-1, atp-2, atp-3, atrn-1, attf-2, attf-3, attf-5, atx-2, ave-1, azin-1, B0001.3, B0024.11, B0024.4, B0035.13, B0035.15,
B0035.19, B0035.3, B0041.5, B0041.8, B0041.9, B0205.4, B0207.6, B0228.t1, B0240.5, B0240.7, B0250.15, B0250.19, B0272.3, B0284.7, B0285.3, B0303.17, B0303.4, B0303.7, B0310.12, B0310.2, B0310.8, B0310.9, B0334.16, B0334.17, B0336.12,
B0348.10, B0361.11, B0361.9, B0365.9, B0379.8, B0393.10, B0393.12, B0393.13, B0393.5, B0393.9, B0395.3, B0395.8, B0403.5, B0410.3, B0410.4, B0412.6, B0412.7, B0414.11, B0432.10, B0454.17, B0454.24, B0454.26, B0454.5, B0457.14, B0457.4,
B0464.6, B0464.9, B0491.6, B0495.5, B0495.9, B0511.12, B0511.17, B0524.6, B0546.4, B0564.2, baf-1, bag-1, bath-36, bath-38, bath-41, bath-42, baz-2, bca-1, bcc-1, bckd-1A, bcl-11, bcl-7, BE10.4, BE10.7, best-1,
best-14, best-24, bet-2, bigr-1, bir-1, bir-2, bli-2, bli-6, blmp-1, bmy-1, bop-1, bpl-1, bpnt-1, brc-1, brc-2, bre-4, bris-1, brp-1, btbd-10, btf-1, bub-1, bud-31, bus-8B, C01B10.11, C01B10.3,
C01B10.48, C01B10.9, C01C10.2, C01C4.3, C01F1.5, C01F6.15, C01G10.10, C01G10.7, C01G10.9, C01G6.13, C01G6.9, C01H6.10, C01H6.8, C02B10.4, C02B10.73, C02B4.10, C02B4.11, C02B4.5, C02B4.6, C02B4.9, C02B4.t2, C02B8.6, C02D4.6, C02D4.7, C02D5.2,
C02D5.4, C02E7.6, C02E7.7, C02F4.4, C02F5.10, C02F5.12, C02F5.14, C02F5.5, C03A3.2, C03A3.7, C03A3.8, C03A3.t1, C03B1.16, C03D6.1, C03E10.9, C03G6.17, C04A11.5, C04A11.6, C04A11.7, C04A11.t1, C04A2.14, C04A2.15, C04A2.16, C04A2.9, C04C11.13,
C04C11.6, C04C11.8, C04E7.7, C04E7.t1, C04F12.16, C04F12.t1, C04G6.12, C04G6.2, C05A9.4, C05B10.15, C05B10.18, C05B10.19, C05C10.2, C05C10.3, C05C8.7, C05C9.10, C05D12.1, C05D12.10, C05D2.13, C05D2.16, C05D2.17, C05D9.9, C05E4.16, C05G5.7, C05H8.3,
C06A1.4, C06A1.9, C06A12.17, C06A5.3, C06A6.2, C06A6.4, C06B3.6, C06B3.7, C06E1.13, C06E2.11, C06E2.14, C06E7.4, C06E7.93, C06E8.5, C06E8.6, C06G1.14, C06G1.t1, C07A12.19, C07A12.9, C07A4.2, C07A4.4, C07A9.9, C07B5.8, C07D8.6, C07E3.10,
C07E3.13, C07E3.15, C07E3.16, C07H6.14, C07H6.15, C07H6.17, C07H6.19, C07H6.2, C07H6.9, C08B11.13, C08D8.3, C08D8.4, C08D8.6, C08E8.12, C08F8.13, C08F8.9, C08G9.9, C08H9.16, C09B7.2, C09D8.13, C09E7.7, C09G5.7, C09G9.1, C09H10.11, C09H10.13,
C09H10.5, C10F3.15, C10G11.6, C10G6.53, C10G8.8, C10G8.9, C10G8.t1, C10H11.13, C11E4.9, C11G10.1, C11G10.11, C11G10.9, C12C8.8, C13C4.12, C13G3.6, C13G3.7, C13G3.8, C13G5.2, C13G5.3, C14A11.13, C14A11.2, C14A11.9, C14A4.8, C14A4.9, C14B1.2,
C14B9.10, C14B9.13, C14B9.t2, C14C10.8, C14F11.10, C14F11.11, C14F11.14, C14F11.15, C14F11.16, C14F11.20, C14F11.25, C14F11.26, C14F11.29, C14F11.31, C14F11.9, C14F11.t1, C14H10.2, C14H10.3, C14H10.6, C15A11.7, C15C6.3, C15C6.5, C15C7.12, C15C8.11, C15C8.4,
C15C8.5, C15C8.8, C15F1.12, C15F1.2, C15H11.11, C15H7.10, C15H7.6, C15H7.7, C15H7.9, C15H9.12, C15H9.4, C15H9.5, C16A11.2, C16A3.11, C16A3.14, C16B8.3, C16B8.t1, C16B8.t2, C16B8.t3, C16C10.4, C16C2.10, C16C2.7, C16C2.9, C16C8.24, C16C8.t1,
C16C8.t2, C16D9.11, C16D9.12, C16D9.t2, C16E9.1, C16E9.23, C16H3.3, C16H3.6, C16H3.t1, C17C3.1, C17C3.21, C17C3.22, C17D12.15, C17D12.t1, C17D12.t2, C17F4.12, C17F4.2, C17F4.3, C17G1.11, C17G1.14, C17G10.11, C17G10.14, C17G10.7, C17H11.7, C17H12.11,
C17H12.2, C17H12.32, C17H12.34, C17H12.35, C17H12.37, C18A11.13, C18A11.4, C18A11.t1, C18A11.t2, C18A3.12, C18A3.14, C18A3.24, C18B12.4, C18B12.9, C18B2.4, C18D1.20, C18E9.5, C18F10.7, C18F3.11, C23F12.6, C23G10.11, C23G10.5, C23H4.6, C24A11.1, C24B5.4,
C24F3.2, C24F3.7, C24G6.10, C24G6.11, C24G6.12, C24G6.8, C24H10.2, C24H10.3, C24H12.4, C25A1.15, C25A1.16, C25A11.2, C25D7.9, C25E10.12, C25E10.4, C25F6.1, C25F6.10, C25F6.11, C25F6.12, C25F6.13, C25F6.15, C25F6.18, C25F6.19, C25F6.20, C25F6.22,
C25F6.26, C26B2.12, C26B2.14, C26B2.7, C26B9.1, C26B9.2, C26B9.3, C26B9.9, C26C6.12, C26D10.3, C26D10.8, C26F1.13, C26F1.3, C27A7.5, C27C12.1, C27C12.4, C27D6.14, C27D8.3, C27F2.9, C27H5.2, C27H5.9, C27H6.11, C28C12.1, C28G1.2, C28G1.8,
C28G1.9, C28G1.t1, C28H8.2, C28H8.5, C29E4.12, C29E4.15, C29E6.12, C29E6.14, C29E6.9, C29F7.3, C29F7.t2, C30B5.2, C30C11.13, C30C11.14, C30E1.9, C30F12.2, C30F12.5, C30G12.4, C30G12.9, C30G4.4, C30H6.5, C31H2.14, C31H2.7, C32A9.4, C32D5.11,
C32D5.8, C32F10.8, C33A11.2, C33A12.19, C33A12.3, C33A12.4, C33D9.3, C33G3.12, C33G3.9, C33G3.t2, C34B4.10, C34B4.11, C34B4.13, C34B4.2, C34B7.1, C34C12.2, C34C12.7, C34C12.8, C34C6.3, C34D1.14, C34D1.4, C34D1.7, C34D10.1, C34E10.10, C34E7.3,
C34E7.6, C34F11.8, C34F6.14, C34F6.16, C34F6.18, C34F6.7, C34G6.10, C34G6.11, C34G6.13, C34H4.5, C35A11.2, C35A11.7, C35A5.11, C35A5.3, C35A5.6, C35B1.2, C35B1.5, C35B8.3, C35B8.6, C35C5.8, C35C5.9, C35D10.18, C35E7.6, C35E7.t1, C36A4.11,
C36B1.16, C36B7.6, C36E6.2, C36E8.10, C36E8.11, C36F7.23, C37A2.8, C37A5.3, C37C3.16, C37C3.2, C37C3.9, C37H5.15, C37H5.16, C37H5.5, C38H2.2, C38H2.4, C39B10.1, C39E9.17, C39E9.8, C39F7.5, C39F7.7, C40H1.11, C40H1.12, C40H1.13, C41C4.14,
C42D4.13, C42D4.17, C42D8.1, C42D8.14, C42D8.19, C42D8.t1, C43C3.8, C43F9.14, C43F9.18, C43G2.25, C43G2.26, C43G2.30, C43G2.t1, C44C1.1, C44C1.6, C44C10.11, C44C10.9, C44E12.1, C44H4.12, C45B11.8, C45B11.9, C45B2.13, C45B2.3, C45B2.9, C45G9.11,
C45G9.2, C46C11.5, C46C2.12, C46F11.4, C46F11.7, C46F11.8, C47C12.8, C47D12.2, C47D2.4, C47E12.16, C47E12.17, C47E8.4, C47G2.22, C47G2.3, C47G2.4, C47G2.6, C48C5.6, C48C5.t1, C48C5.t3, C48E7.1, C49A9.10, C49C3.6, C49D10.7, C49F5.11, C49F5.12,
C49F5.9, C49F8.10, C49F8.7, C49G9.2, C49H3.15, C50B6.3, C50B6.9, C50E3.13, C50E3.5, C50F4.6, C50F4.8, C51F7.3, C51F7.4, C52B11.6, C52B11.7, C52B9.15, C52B9.16, C52E2.2, C52E4.14, C52E4.8, C53A5.13, C53B4.3, C53C7.t1, C53C7.t2, C53D6.6,
C53H9.2, C53H9.3, C54C6.9, C54C8.4, C54D1.11, C54D10.10, C54D2.14, C54E4.10, C54E4.5, C54F6.19, C54G10.5, C54G4.16, C54G7.11, C54H2.10, C55A6.1, C55A6.10, C55A6.12, C55A6.15, C55A6.18, C55A6.21, C55C3.1, C55C3.72, C56C10.15, C56E6.11, C56E6.7,
C56G2.20, C56G2.21, cah-4, cal-5, calf-1, calu-1, calu-2, cap-1, cap-2, cars-1, cars-2, cash-1, cat-4, catp-1, catp-6, catp-7, cblc-1, cbp-1, cbp-3, cbs-1, CC8.2, ccar-1, ccch-1, ccch-3, ccdc-12,
ccdc-47, ccm-3, ccnk-1, ccr-4, cct-1, cct-6, cct-7, cct-8, ccz-1, CD4.11, cdap-2, cdc-14, cdc-42, cdc-48.1, cdc-6, cdc-73, cdd-1, cdgs-1, cdh-10, cdh-12, cdh-3, cdh-7, cdk-11.1, cdk-11.2, cdk-12,
cdk-2, cdk-5, cdk-7, cdk-9, cdkr-3, cdl-1, cdo-1, cdr-4, cdr-6, cdr-7, cdt-2, cebp-1, cebp-2, cec-1, cec-5, ced-11, ced-5, ced-7, ced-9, ceeh-2, ceh-100, ceh-20, ceh-38, ceh-74, ceh-88,
cel-1, cept-1, cept-2, cert-1, cest-10, cest-24, cest-27, cest-33, cest-5.1, cey-2, cfim-1, cgh-1, cgp-1, chaf-2, chat-1, chc-1, chd-7, che-10, che-14, chk-1, chmp-7, chpf-1, chpf-2, chtb-3, chup-1,
cic-1, cids-2, cima-1, cisd-1, citk-1, citk-2, ckc-1, cki-2, clc-2, clc-6, clc-7, clec-1, clec-126, clec-180, clec-217, clec-53, clec-87, clh-1, clic-1, clip-1, clp-4, clp-7, cls-2, clsp-1, clu-1,
cmd-1, cmtr-1, cmtr-2, cnc-10, cnc-3, cnc-8, cnep-1, cnk-1, cnnm-2, cnp-3, cnt-1, cnt-2, coa-3, coa-4, coel-1, cogc-2, cogc-4, cogc-8, coh-1, col-10, col-103, col-109, col-117, col-123, col-124,
col-125, col-128, col-140, col-144, col-145, col-146, col-147, col-149, col-150, col-153, col-154, col-160, col-163, col-166, col-167, col-169, col-170, col-172, col-173, col-174, col-178, col-181, col-182, col-184, col-185,
col-2, col-3, col-38, col-39, col-41, col-42, col-46, col-47, col-54, col-62, col-63, col-65, col-72, col-8, col-88, col-90, col-91, col-94, col-95, col-97, col-98, com-1, copb-2, copd-1, copg-1,
copz-1, coq-1, coq-3, cox-14, cox-4, cox-5A, cox-5B, cox-6B, cox-6C, cpf-2, cpg-3, cpi-1, cpin-1, cpl-1, cpn-1, cpn-2, cpn-3, cpna-3, cpr-5, cpr-8, cpr-9, cpsf-1, cpt-1, cpt-2, cpt-4,
cpz-1, cpz-2, cra-1, crh-1, crh-2, crml-1, crt-1, csb-1, csc-1, ctf-4, ctf-8, ctg-1, cth-2, ctl-3, ctnb-1, cts-1, cua-1, cul-4, cul-5, cup-14, cup-2, cup-5, cut-2, cut-6, cuti-1,
cutl-1, cutl-11, cutl-12, cutl-14, cutl-16, cutl-2, cutl-20, cutl-24, cutl-25, cwc-15, cwf-19L2, cyb-1, cyc-1, cyc-2.1, cye-1, cyk-3, cyk-4, cyld-1, cyn-1, cyn-10, cyn-15, cyn-3, cyn-4, cyn-5, cyn-6,
cyn-7, cyp-13A2, cyp-13A5, cyp-14A5, cyp-25A3, cyp-29A4, cyp-33C5, cyp-33C6, cyp-33C7, cyp-33E1, cyp-34A8, cysl-2, cysl-3, czw-1, D1005.10, D1005.2, D1005.4, D1007.20, D1007.22, D1022.4, D1046.10, D1046.13, D1046.14, D1046.16, D1046.6,
D1046.t1, D1053.2, D1053.4, D1053.5, D1053.7, D1054.19, D1054.6, D1086.8, D2005.4, D2021.5, D2021.6, D2023.1, D2023.12, D2023.16, D2023.17, D2023.18, D2024.15, D2024.4, D2030.12, D2030.2, D2045.10, D2096.14, dab-1, dad-1, daf-14,
daf-15, daf-16, daf-19, daf-2, daf-22, daf-31, daf-6, daf-9, dagl-2, dao-5, dap-1, dapk-1, dbd-10, dbd-13, dbd-16, dbd-19, dbd-2, dbd-5, dbd-6, dbd-8, dbd-9, dbt-1, dcap-2, dcar-1, dcn-1,
dcp-66, dct-7, dct-8, ddo-2, ddp-1, ddx-15, ddx-17, ddx-19, dep-1, dex-1, dgn-1, dhhc-14, dhhc-3, dhhc-4, dhhc-7, dhhc-9, dhp-1, dhs-11, dhs-13, dhs-16, dhs-19, dhs-21, dhs-25, dhs-27, dhs-29,
dhs-6, dhs-9, dif-1, din-1, dip-2, dis-3, dkc-1, DL2.2, dlc-1, dld-1, dlg-1, dli-1, dlk-1, dlst-1, dmd-7, dnbp-1, dnc-2, dnj-1, dnj-11, dnj-12, dnj-13, dnj-14, dnj-16, dnj-17, dnj-19,
dnj-20, dnj-22, dnj-23, dnj-24, dnj-25, dnj-27, dnj-28, dnj-29, dnj-5, dnj-9, dnpp-1, dnsn-1, dog-1, dohh-1, dot-1.1, dpf-3, dph-2, dpm-3, dpsm-1, dpy-10, dpy-11, dpy-18, dpy-2, dpy-20, dpy-22,
dpy-23, dpy-26, dpy-27, dpy-3, dpy-30, dpy-4, dpy-5, dpy-6, dpy-8, dpy-9, dpyd-1, drag-1, drap-1, drr-2, dscc-1, dsh-2, dsl-7, dus-2, duxl-1, dvc-1, DY3.11, DY3.8, DY3.9, DY3.t1, dyf-4,
dyn-1, dys-1, E01A2.9, E01B7.2, E01G4.3, E02C12.15, E02C12.16, E02D9.1, E02H1.1, E03E2.t1, E03H4.8, E03H4.9, E04F6.6, eaf-1, ears-2, eas-1, eat-16, ech-1.2, ech-4, eco-1, ecps-1, edc-4, eea-1, eef-1A.1, eef-1A.2,
eef-1B.1, eef-1G, eef-2, eel-1, eelo-1, eelo-2, efl-1, efn-2, EGAP1.1, egas-1, egg-5, egl-26, egl-27, egl-30, egl-4, egl-44, egli-1, ego-1, ego-2, eif-1.A, eif-2A, eif-2Bbeta, eif-2Bepsilon, eif-2gamma, eif-3.B,
eif-3.C, eif-3.E, eif-3.G, eif-3.I, eif-3.J, eif-6, ekl-1, ekl-4, ekl-5, elo-1, elo-4, elo-6, elof-1, elt-1, elt-3, emb-1, emb-5, emb-8, emc-6, emr-1, emre-1, enee-1, enpl-1, ent-6, enu-3.1,
enu-3.2, eor-1, eor-2, epc-1, epg-6, epg-7, epg-8, epg-9, epic-1, epic-2, epn-1, erfa-1, erfa-3, erh-1, ess-2, etr-1, ets-6, evl-14, evl-18, exc-15, exc-5, exo-1, exoc-8, exos-3, exos-4.1,
exos-8, exos-9, F01D4.5, F01D5.12, F01D5.14, F01F1.14, F01F1.16, F01F1.2, F01G10.10, F01G4.6, F02C12.1, F02C12.10, F02C12.3, F02C12.9, F02D10.14, F02D8.4, F02E8.11, F02E8.12, F02E9.1, F02E9.3, F02E9.5, F07A11.10, F07A11.13, F07A11.15, F07A11.4,
F07A11.5, F07A11.9, F07C3.15, F07C6.4, F07C6.8, F07E5.11, F07E5.5, F07E5.7, F07F6.7, F07F6.8, F07H5.5, F08B12.7, F08B6.1, F08F1.19, F08F1.t2, F08F3.10, F08F3.12, F08F3.4, F08F3.8, F08G12.3, F08G12.5, F08G2.10, F08G2.13, F08G2.16, F08G2.5,
F08G5.10, F09A5.10, F09A5.11, F09A5.3, F09B12.8, F09B9.7, F09B9.t1, F09C8.2, F09E10.10, F09E10.14, F09E5.11, F09E5.18, F09E5.22, F09E5.3, F09E5.9, F09F7.5, F09F7.6, F09F9.10, F09F9.13, F09G2.14, F09G2.2, F10C1.15, F10C2.7, F10D7.5, F10E9.13,
F10E9.15, F10E9.3, F10E9.4, F10E9.5, F10E9.7, F11A1.t2, F11A10.6, F11A10.9, F11A5.15, F11A5.20, F11A5.9, F11C1.11, F11C1.12, F11C1.13, F11C1.14, F11C1.16, F11C3.1, F11D5.1, F11D5.13, F11E6.11, F11E6.19, F11E6.20, F11E6.21, F11E6.8, F11G11.13,
F11H8.6, F11H8.8, F12A10.1, F12A10.8, F12D9.4, F12D9.t2, F12F6.11, F12F6.13, F12F6.14, F12F6.17, F13A7.14, F13B12.1, F13B12.15, F13B9.2, F13B9.9, F13C5.2, F13D11.10, F13D11.13, F13D11.15, F13D11.16, F13D11.22, F13D11.4, F13D11.9, F13D12.3, F13E6.1,
F13E6.10, F13E6.9, F13G11.145, F13G3.10, F13G3.6, F13G3.7, F13H10.11, F13H10.6, F13H10.8, F13H6.11, F13H6.15, F13H6.18, F13H6.20, F13H6.22, F13H6.23, F13H6.25, F13H6.26, F13H6.27, F13H6.6, F13H6.7, F13H6.8, F13H8.2, F14B8.4, F14D12.10, F14D12.11,
F14E5.2, F14F7.6, F14H8.t1, F15B9.11, F15B9.12, F15B9.13, F15B9.14, F15B9.8, F15B9.t1, F15E6.3, F15E6.4, F15E6.9, F15G9.8, F15G9.t1, F15G9.t2, F16A11.1, F16A11.13, F16A11.7, F16A11.9, F16B4.4, F16F9.10, F16F9.11, F16F9.15, F16F9.4, F16F9.6,
F16F9.7, F16F9.8, F16G10.14, F17A9.4, F17A9.7, F17B5.1, F17C11.12, F17C11.21, F17C11.24, F17C11.4, F17C8.12, F17C8.8, F17E5.2, F17H10.1, F17H10.2, F17H10.7, F17H10.8, F17H10.t1, F18A1.11, F18A11.10, F18A11.11, F18A11.3, F18A11.8, F18C5.10, F18C5.14,
F18C5.5, F18E3.11, F18E3.13, F18E9.11, F18E9.3, F18H3.4, F18H3.7, F19B10.1, F19F10.11, F19H8.6, F19H8.7, F19H8.t1, F20D1.13, F20D1.15, F20D1.3, F20D12.10, F20D12.12, F20H11.4, F21A3.3, F21A3.9, F21A9.2, F21C10.10, F21C3.7, F21C3.t1, F21D5.4,
F21D5.7, F21F12.3, F21F3.6, F21F3.7, F21G4.1, F22A3.10, F22A3.14, F22A3.15, F22A3.16, F22A3.9, F22B3.16, F22B3.19, F22B5.12, F22B7.9, F22B7.t4, F22B8.7, F22D3.4, F22D3.7, F22E12.10, F22E12.9, F22E5.21, F22E5.9, F22F1.t2, F22F1.t3, F22F1.t8,
F23D12.9, F23F1.4, F23F1.5, F23H11.4, F23H12.12, F23H12.14, F23H12.19, F23H12.20, F23H12.5, F25B4.12, F25B4.13, F25B4.14, F25B4.15, F25B4.3, F25B4.4, F25B4.7, F25B4.8, F25B5.3, F25B5.6, F25B5.9, F25D1.10, F25D1.11, F25D1.3, F25D7.11, F25D7.8,
F25D7.9, F25E5.8, F25F2.4, F25H2.4, F25H5.7, F25H5.9, F25H8.2, F25H9.7, F26A10.18, F26A10.9, F26A3.4, F26A3.7, F26D11.2, F26D12.99, F26E4.14, F26E4.16, F26E4.2, F26E4.3, F26F12.13, F26F12.15, F26F12.19, F26F12.3, F26F4.14, F26G1.14, F26G1.2,
F26H11.4, F27B10.3, F27C1.17, F27C1.2, F27D4.10, F27D9.10, F28A12.5, F28A12.7, F28A12.9, F28C1.1, F28C1.12, F28C10.3, F28D1.13, F28D1.20, F28D1.21, F28E10.1, F28F8.9, F28G4.2, F28H6.6, F28H6.7, F28H6.9, F28H6.t1, F28H7.8, F29B9.11, F29B9.8,
F29C4.9, F29D10.6, F29D10.7, F29D11.3, F29F11.10, F29F11.14, F29G6.1, F29G9.10, F30A10.12, F30A10.2, F30F8.1, F30H5.4, F31A3.5, F31C3.6, F31D4.2, F31D5.2, F31E8.10, F31E8.12, F31E8.13, F31E8.14, F31E8.15, F31E8.16, F31E8.20, F31E8.21, F31E8.4,
F31E8.7, F31E8.8, F31E8.9, F31F6.16, F31F6.9, F31F7.1, F31F7.5, F31F7.6, F32A11.1, F32A5.11, F32A5.4, F32A6.12, F32A6.t1, F32B4.8, F32D8.12, F32D8.13, F32D8.14, F32D8.3, F32D8.5, F32E10.10, F32G8.11, F32G8.12, F32G8.9, F32H2.10, F32H2.6,
F32H5.1, F32H5.3, F33C8.7, F33C8.9, F33D11.15, F33D4.4, F33G12.6, F33G12.8, F33H2.2, F33H2.3, F34D10.4, F34H10.6, F34H10.8, F35A5.10, F35A5.8, F35A5.t1, F35B3.9, F35C11.6, F35C12.3, F35C8.10, F35D11.4, F35F10.1, F35F11.4, F35G12.7, F35G2.1,
F35G2.12, F35G2.8, F35G2.9, F35H10.10, F35H10.16, F35H8.2, F35H8.t1, F36A2.3, F36A2.7, F36A2.9, F36D3.1, F36D4.10, F36D4.4, F36D4.5, F36D4.t2, F36H1.13, F37A4.1, F37A4.2, F37A8.7, F37B12.13, F37B12.7, F37C12.10, F37C12.21, F37C4.4, F37C4.5,
F37H8.10, F37H8.11, F37H8.8, F38A1.8, F38A3.4, F38A5.2, F38B7.15, F38B7.16, F38B7.2, F38B7.3, F38E11.10, F38E11.21, F38E11.25, F38E11.9, F38G1.t2, F39B2.14, F39C12.1, F39C12.6, F39D8.3, F39G3.3, F39H11.1, F40A3.2, F40B5.2, F40D4.12, F40D4.16,
F40E10.8, F40F11.3, F40F11.5, F40F12.9, F40F4.7, F40F9.14, F40F9.15, F40H3.10, F40H3.16, F40H3.3, F41A4.3, F41C3.1, F41C3.11, F41C3.2, F41C3.7, F41D9.13, F41D9.15, F41D9.2, F41D9.t1, F41D9.t2, F41D9.t3, F41F3.3, F41F3.8, F41G4.10, F41H10.36,
F42A10.11, F42A10.12, F42A9.11, F42C5.13, F42C5.14, F42C5.16, F42D1.11, F42D1.5, F42D1.7, F42D1.8, F42E11.5, F42G2.10, F42G2.9, F42G2.t1, F42G4.6, F42G4.9, F42H10.15, F42H10.2, F42H10.3, F43C11.14, F43C11.6, F43C9.5, F43C9.t1, F43D2.6, F43G6.8,
F43G9.16, F43H9.4, F43H9.5, F44A2.10, F44A2.12, F44A2.3, F44A2.t1, F44A6.4, F44A6.5, F44A6.7, F44A6.8, F44B9.11, F44B9.8, F44D12.17, F44D12.18, F44E2.8, F44E2.9, F44E5.4, F44E5.5, F44E7.13, F44E7.17, F44E7.4, F44E7.5, F44E7.9, F44E8.43,
F44E8.44, F45D3.1, F45D3.10, F45D3.11, F45D3.12, F45D3.15, F45D3.16, F45D3.4, F45D3.8, F45D3.9, F45E1.12, F45E1.4, F45E4.6, F45H7.11, F45H7.12, F45H7.14, F45H7.15, F45H7.8, F45H7.9, F45H7.t1, F46A9.10, F46B3.2, F46B6.15, F46C3.6, F46C3.9,
F46C5.10, F46E10.14, F46E10.15, F46E10.3, F46F2.10, F46F2.12, F46F2.3, F46F2.9, F46F3.10, F46F3.14, F46F3.16, F46F3.18, F46F3.20, F46F3.23, F46F3.3, F46F3.6, F46F6.6, F46F6.7, F46G10.2, F46G11.19, F46G11.2, F46G11.20, F46G11.t1, F46G11.t2, F46H5.2,
F46H5.7, F46H6.10, F46H6.12, F46H6.7, F47B10.11, F47B10.12, F47B10.4, F47B10.5, F47B10.8, F47B7.11, F47B7.12, F47B7.15, F47B7.16, F47B8.3, F47B8.8, F47C8.2, F47C8.4, F47C8.7, F47C8.8, F47D12.9, F47E1.11, F47E1.15, F47E1.16, F47E1.2, F47E1.8,
F47E1.9, F47F6.11, F47F6.13, F47F6.15, F47G3.3, F47G6.t1, F48A11.4, F48A9.4, F48A9.6, F48B9.10, F48B9.11, F48B9.9, F48C1.11, F48C1.12, F48C1.6, F48C11.5, F48C11.6, F48C5.4, F48E3.11, F48E8.8, F48F7.5, F48G7.10, F49B2.8, F49C12.9, F49D11.13,
F49D11.t1, F49D11.t2, F52B10.11, F52B10.16, F52B10.19, F52B10.20, F52B5.7, F52D10.7, F52D10.9, F52E1.2, F52E1.5, F52E10.t5, F52E4.12, F52F10.2, F52H2.10, F52H2.13, F52H2.14, F52H2.5, F52H2.t1, F52H2.t2, F53A2.9, F53B3.5, F53B3.6, F53B3.8, F53C11.4,
F53C11.5, F53C3.6, F53E10.1, F53F1.2, F53F1.4, F53F10.7, F53F4.12, F53F4.24, F53F4.4, F53F8.10, F53F8.5, F53F8.t1, F53G12.12, F53G12.16, F53H10.4, F53H2.3, F53H4.3, F53H4.4, F53H4.7, F54B8.4, F54C1.1, F54C4.4, F54C8.7, F54C9.12, F54C9.14,
F54C9.16, F54C9.17, F54C9.9, F54D10.5, F54D12.16, F54D5.18, F54D5.22, F54D5.7, F54D5.9, F54D8.6, F54E4.11, F54E4.14, F54E4.17, F54E7.10, F54E7.11, F54E7.6, F54F2.13, F54F2.6, F54G8.6, F54H12.9, F54H5.10, F54H5.9, F55A11.1, F55A11.10, F55A11.11,
F55A11.13, F55A11.4, F55A11.7, F55A11.8, F55A12.16, F55A12.5, F55A8.6, F55C12.10, F55C12.12, F55C12.13, F55C12.17, F55D1.1, F55D12.1, F55D12.2, F55D12.9, F55F10.1, F55F3.7, F55F8.7, F55G1.19, F55G1.7, F55G7.1, F55H12.7, F55H2.5, F56A11.5, F56A12.10,
F56A12.8, F56A8.3, F56A8.9, F56B3.2, F56C4.4, F56C9.10, F56D1.11, F56D2.9, F56D3.1, F56D6.17, F56D6.8, F56F10.10, F56F3.10, F56F3.11, F56F3.t1, F56G4.6, F56H11.11, F56H9.2, F57A10.2, F57A8.1, F57B10.17, F57B9.1, F57C2.5, F57C7.12, F57C7.14,
F57C7.7, F57C7.8, F57C9.4, F57F5.7, F57F5.t1, F57G12.1, F57G12.10, F57G12.15, F57G12.2, F57G12.4, F57G12.5, F57G12.6, F57G12.8, F57G12.t2, F57H12.10, F58A3.3, F58A3.6, F58A6.1, F58A6.12, F58B3.6, F58B6.6, F58B6.8, F58D5.13, F58D5.5, F58D5.t1,
F58E6.11, F58E6.15, F58E6.17, F58F12.5, F58G1.11, F58G1.12, F58H1.14, F58H1.16, F58H1.5, F59A3.14, F59A3.7, F59A6.11, F59A7.8, F59B1.8, F59B10.4, F59B10.5, F59B10.6, F59B10.7, F59C6.15, F59C6.16, F59C6.17, F59C6.18, F59C6.19, F59E11.5, F59E11.7,
F59E12.14, F59F4.3, F59F5.9, F59G1.13, fah-1, fahd-1, famh-136, farl-11, fars-1, fars-3, fasn-1, fat-3, fat-6, fau-1, fbp-1, fbxa-128, fbxa-145, fbxa-2, fbxa-202, fbxa-3, fbxa-69, fbxa-85, fbxa-90, fbxb-58, fbxb-72,
fbxb-85, fbxc-19, fbxc-23, fbxc-44, fbxc-50, fbxc-52, fbxc-54, fbxl-2, fbxl-3, fcd-2, fce-2, fcho-1, fdx-2, fib-1, fig-1, fip-5, fipr-17, fipr-21, fipr-22, fipr-23, fis-2, fkb-1, fkb-4, fkb-5, fkb-6,
fkb-7, fkh-7, fkh-9, flap-1, flcn-1, fld-1, fln-2, flor-1, flwr-1, fmo-2, fmo-4, fmo-5, fnta-1, folt-1, frg-1, frm-1, frm-10, frm-2, frm-4, fubl-1, fubl-3, fust-1, fzy-1, gad-1, gap-2,
gap-3, gars-1, gas-1, gba-3, gbf-1, gbh-1, gbh-2, gcc-1, gck-4, gclm-1, gcn-1, gcn-2, gcy-28, gcy-33, gda-2, gdh-1, gei-1, gei-14, gei-6, gex-3, gfat-1, gfi-2, gfi-3, gfl-1, gfm-1,
gid-1, gid-2, git-1, gkow-1, glam-1, glb-1, glc-1, gld-2, gld-3, gldi-2, gldi-7, gldi-8, gldr-2, glel-1, glf-1, glit-1, gln-1, gln-3, glna-1, glo-4, glp-1, glr-3, glr-6, glr-8, glrx-10
